# muscle organ morphogenesis (GO:0048644)

Organism: Caenorhabditis elegans
Source: WormEnrichr library GO Biological Process AutoRIF
Set type: genes linked to the term through PubMed papers that mention both

Genes (32):
fem-1, cdc-25.1, elt-7, cua-1, svh-2, pat-3, pat-10, fbl-1, unc-73, ina-1, cog-1, elt-2, mab-5, lin-12, cogc-1, pha-4, cogc-3, gon-1, myo-2, flp-2, hlh-8, mup-2, peb-1, mnp-1, cuc-1,
pat-2, mig-23, mig-17, mup-4, ceh-22, ceh-19, tbx-38
